# identical protein binding

Organism: Schizosaccharomyces pombe
Source: Gene Ontology annotations
Aspect: molecular function
Evidence codes: IBA biological aspect of ancestor; IEA electronic annotation; IPI physical interaction

Binding to an identical protein or proteins.

Genes annotated directly (16):
- bub1 (protein kinase Bub1): enables, IPI with bub1 PMID:22660415; IPI with bub1 PMID:23695164
- cda1 (chitin deacetylase Cda1): enables, IPI with UniProtKB:O13842 PMID:15862318; IPI with UniProtKB:O13842 PMID:23695164
- cdd1 (cytidine deaminase Ccd1): enables, IEA
- crb2 (DNA repair protein): enables, IPI with crb2 PMID:15229228
- ctp1 (CtIP family endonuclease): enables, IPI with ctp1 PMID:25580577
- cts1 (CTP synthase Cts1): enables, IBA
- cut8 (nuclear proteasome tethering factor Cut8): enables, IPI with cut8 PMID:21976488
- dmc1 (RecA family recombinase DMC1): enables, IPI with dmc1 PMID:14551247; IPI with dmc1 PMID:15899844
- get3 (GET complex ATPase subunit Get3): enables, IPI with get3 PMID:19675567
- hsp16 (heat shock protein Hsp16): enables, IPI with hsp16 PMID:23273429; IPI with hsp16 PMID:23695164
- mcp6 (horsetail movement protein Hrs1/Mcp6): enables, IPI with mcp6 PMID:16111942
- rad51 (RecA family recombinase RAD51): enables, IPI with rad51 PMID:11560889; IPI with rad51 PMID:12050150; IPI with rad51 PMID:14663140; IPI with rad51 PMID:15899844; 2 more
- rad52 (DNA recombination mediator Rad52 (previously Rad22)): enables, IPI with rad52 PMID:11560889; IPI with rad52 PMID:12050150; IPI with rad52 PMID:23695164
- shd1 (Sla1 family protein Shd1): enables, IEA
- swi5 (protein Swi5): enables, IPI with swi5 PMID:14663140; IPI with swi5 PMID:22405003
- swi6 (heterochromatin (HP1) family chromodomain protein Swi6): enables, IPI with swi6 PMID:14663140; IPI with swi6 PMID:18716626; IPI with swi6 PMID:23485968

Further genes annotated to more specific terms (8):
- sry1 (serine racemase Sry1)
- taz1 (telomere length regulator)
- mge1 (GrpE domain-containing chaperone mge1)
- gpd2 (glycerol-3-phosphate dehydrogenase Gpd2)
- hem13 (coproporphyrinogen III oxidase)
- gpd1 (glycerol-3-phosphate dehydrogenase Gpd1)
- tbf1 (DNA-binding factor Trf1)
- gsa1 (glutathione synthetase large and small subunit Gsa1)

Identifier: GO:0042802
Synonyms: isoform-specific homophilic binding
Parent terms: is a protein binding
Child terms with annotated genes: protein homodimerization activity (8)
